nasopharynx
Homo sapiens, Harmonizome dataset TISSUES Curated Tissue Protein Expression Evidence Scores

The upper part of the throat behind the nose. An opening on each side of the nasopharynx leads into the ear. (BRENDA Tissue and Enzyme Source Ontology, BTO_0000662)

Set type: tissue
Association: protein-tissue associations by integrating evidence from manual literature curation
Measurement: association by literature curation

Genes (10):
- ARHGAP44 (Rho GTPase activating protein 44)
- CCDC136 (coiled-coil domain containing 136)
- CFAP45 (cilia and flagella associated protein 45)
- CHD9 (chromodomain helicase DNA binding protein 9)
- FBXO30 (F-box protein 30)
- MYL12B (myosin light chain 12B)
- NEK2 (NIMA related kinase 2)
- NICN1 (nicolin 1, tubulin polyglutamylase complex subunit)
- SNTN (sentan, cilia apical structure protein)
- ZNG1A (Zn regulated GTPase metalloprotein activator 1A)
